Transcription factor: RLF (RLF zinc finger)
Species: Homo sapiens
Database: ChEA3 tissue library, brain
Content: genes co-expressed with the factor in samples of this tissue

Co-expressed genes (300):
ZNF638, AKT3, DDX6, PCM1, TAOK1, CHD9, ANKRD36BP2, BIRC6, USP34, CEP350, AHCTF1, HECTD1, UBR5, MATR3, BLOC1S6, MIB1, CEP170, KPNA5, EPHA6, NBEA, ZDBF2, ZSCAN30, ADGRB3, RLIM, ARFGEF1,
OGA, PHIP, RGPD6, RB1CC1, DNAJC10, FAT3, ARHGAP5, DST, HERC1, FAM241A, RAPGEF2, RANBP2, VPS13B, MYO9A, KLHL24, PPP1R9A, ZMYM2, NEDD4, DZIP3, RALGAPA1, CSRNP3, PGAP1, WDFY3, ASTN2, MAP2,
SACS, CCDC88A, WDPCP, TTN, ZNF91, NFAT5, HIPK3, LRRC7, RPAP2, FAM171B, ORC4, SULT1B1, UBE3A, FRK, BLTP1, PPP1R12A, PJA2, UBR3, ZFP14, ANKRD36C, C2CD5, FTO, USP9X, MAN1A2, ZBTB41,
BNIP3L, ATP9B, VPS13C, CYSLTR1, SNX13, TMEM212, TMEM45A, ATF2, PCNX1, ZNF292, JMJD1C, FSIP2, KYNU, ATM, CDKL5, HDAC9, TIGD1, KIDINS220, VCPIP1, TCF4, PLCG2, GRIA2, SPAG9, KMT2C, TTC3,
SMCHD1, TOP2B, TBC1D8B, HECW2, DMD, DMXL2, AP000769.1, EIF4E, PHC3, GADL1, SLC39A10, ZNF483, MIPOL1, MACF1, SMG1, CHD6, CPLANE1, PTPN4, MED13, LRP1B, VPS13A, NF1, GOLGB1, ALMS1, ZNF460,
CLASP2, CAMSAP2, ANKRD28, FGD4, MAP3K2, NBAS, CFAP69, USP9Y, TNIK, ASB3, RABGAP1L, TULP4, ZNF451, USP47, CKAP5, ZBTB37, SUB1, FUT9, SMG1P3, GUCY1A2, SHISA9, CSMD3, CEP85L, HAPSTR1, SYNE2,
ADGRL3, ANK2, KMT2E, FRYL, EHBP1, PIK3CA, MORC4, ANKRD36, NDST3, OSBPL8, MYCBP2, SNX18P24, B4GALNT2, KIAA1328, FAM169A, TRPM7, PLB1, BTAF1, NSD3, TMEM182, RFX3, AC010141.4, NRSN1, PCDH9, IMPA1,
HTN3, ADAM32, SESN3, PTK2, FLRT2, SHPRH, DGKI, ALOX15P2, RGPD8, ZNF471, NTRK3, TULP3P1, PIKFYVE, EIF4B, SDCBP2P1, DCANP1, SLC25A6P6, RP4-663N10.2, OR5K3, ERBIN, ARHGEF12, JMY, AC004911.2, XAF1, PHB1P3,
SHC4, KCNE4, PTAR1, KRT8P17, GPBP1, PUS7L, RC3H2, MGA, RP11-578F21.4, DLG1, IL1RAPL1, OR51B5, AL023806.1, APOL4, SMG1P1, TRIP12, USP33, MON2, DOCK7, TET2, KCNH7, SCYL2, TRIM2, LYST, FER,
ERVW-1, CCSER1, AGTPBP1, TRPS1, BTBD8, PPIP5K2, SLC8A1, XRN1, ODF2L, KCNV1, ZNF484, RIF1, DDX3Y, OGT, PPM1A, CYB5R4, BCLAF1, ZYG11B, SFT2D2, OPA1, SEPTIN7, RASA1, LCLAT1, SSBP2, THUMPD1,
MAGI1, PTPRG, RELCH, LRRC37A13P, CFAP54, BMPR2, PIK3C3, AKAP11, APC, DEFB132, FAM228B, TBC1D23, IGFL4, CPD, SAR1B, NAV3, CACNA1E, DPY19L2P1, RPL23AP89, SLC4A7, CAPS2, HACE1, ERC2, ZDHHC17, AKR1B15,
ASH1L, UGGT2, MRPL42, GRIN2B, DOP1A, TGIF1P1, DNAH7, ANKIB1, ANKRD12, PTBP2, ARIH1, SNX18P3, SKIC3, SETD2, BAG4, HBP1, EXOC6B, REL, KCNQ3, FCRL5, BRWD1, ARHGAP42P3, PRKG2, EPHA5, ABCC9
